Organism: Homo sapiens
Source: Probes & Drugs

Targets (7):
- KCNH2 (potassium voltage-gated channel subfamily H member 2): biochemical pActivity 4.52
- SCN10A (sodium voltage-gated channel alpha subunit 10): blocker; biochemical pActivity 6.71; cellular pActivity 6.15
- SCN1A (sodium voltage-gated channel alpha subunit 1): biochemical pActivity 4.89; cellular pActivity 4.89
- SCN2A (sodium voltage-gated channel alpha subunit 2): biochemical pActivity 4.87; cellular pActivity 4.87
- SCN3A (sodium voltage-gated channel alpha subunit 3): biochemical pActivity 4.85; cellular pActivity 4.85
- SCN5A (sodium voltage-gated channel alpha subunit 5): biochemical pActivity 5.05; cellular pActivity 5.05
- SCN9A (sodium voltage-gated channel alpha subunit 9): biochemical pActivity 4.78; cellular pActivity 4.78

Compound: PF-01247324
